Organism: Homo sapiens
Source: miEAA, miRPathDB GO Molecular function mature

microRNAs (72):
- hsa-miR-518c-3p
- hsa-miR-4683
- hsa-miR-30a-5p
- hsa-miR-7846-3p
- hsa-let-7b-5p
- hsa-miR-133b
- hsa-miR-100-5p
- hsa-miR-93-3p
- hsa-miR-1-5p
- hsa-miR-361-5p
- hsa-miR-15b-5p
- hsa-miR-92a-3p
- hsa-miR-218-5p
- hsa-miR-221-3p
- hsa-miR-125b-5p
- hsa-miR-1296-5p
- hsa-miR-148a-3p
- hsa-miR-203a-3p
- hsa-miR-199a-3p
- hsa-miR-26a-5p
- hsa-miR-5680
- hsa-miR-181a-2-3p
- hsa-miR-103a-3p
- hsa-miR-195-5p
- hsa-miR-197-3p
- hsa-miR-149-5p
- hsa-miR-214-3p
- hsa-miR-4682
- hsa-miR-424-5p
- hsa-miR-744-5p
- hsa-miR-125a-5p
- hsa-miR-99a-5p
- hsa-miR-19a-3p
- hsa-miR-451a
- hsa-miR-192-5p
- hsa-miR-6758-3p
- hsa-miR-96-5p
- hsa-miR-99b-5p
- hsa-miR-6716-3p
- hsa-miR-193b-3p
- hsa-miR-186-5p
- hsa-miR-107
- hsa-miR-8077
- hsa-miR-518b
- hsa-miR-34a-5p
- hsa-miR-16-5p
- hsa-miR-215-5p
- hsa-miR-101-5p
- hsa-miR-503-5p
- hsa-miR-324-5p
- hsa-miR-18a-5p
- hsa-miR-376c-3p
- hsa-miR-484
- hsa-miR-625-3p
- hsa-miR-877-3p
- hsa-miR-15a-5p
- hsa-miR-222-3p
- hsa-miR-152-3p
- hsa-miR-101-3p
- hsa-miR-223-3p
- hsa-miR-4278
- hsa-miR-155-5p
- hsa-miR-324-3p
- hsa-miR-331-3p
- hsa-miR-145-5p
- hsa-miR-615-3p
- hsa-miR-199a-5p
- hsa-miR-2909
- hsa-miR-34b-3p
- hsa-miR-139-5p
- hsa-miR-6774-3p
- hsa-miR-497-5p

microRNA set: purine nucleotide binding
